Gene set: GOBP_VITAMIN_A_METABOLIC_PROCESS
Species: Homo sapiens
Database: MSigDB 2026.2.Hs, GO biological process
Description: vitamin A metabolic process
Exact source: GO:0006776

Members (7):
- LRAT (lecithin retinol acyltransferase)
- RLBP1 (retinaldehyde binding protein 1)
- BCO1 (beta-carotene oxygenase 1)
- RBP1 (retinol binding protein 1)
- RPE65 (retinoid isomerohydrolase RPE65)
- ALDH1A2 (aldehyde dehydrogenase 1 family member A2)
- RBP2 (retinol binding protein 2)
